# HCC1428

Organism: Homo sapiens
Source: Harmonizome dataset Sanger Dependency Map Cancer Cell Line Proteomics
Set type: cell line
Association: gene-cell line associations by differential expression of genes across cell lines
Measurement: protein expression by mass spectrometry

cell line derived from Breast Carcinoma Metastasis (Cell Model Passports, SIDM00881)

Higher abundance (100):
AAMP ABAT ACTG1P22 AKAP12 AKR7A2 APC2 APIP ARF5 ARPC1A ATP13A1 BAG3 BAIAP2 BCAP31 BLOC1S1 C9orf78 CALCOCO2 CAMK2G CAPN1 CCDC6 CFAP47 CLASP1 CNNM4 CNTNAP1 CPNE3 DCPH1
DERL1 DGKE DHTKD1 DIP2B DPH2 DYNLL2 EFHD1 EHBP1L1 EHD3 FASN FBXO3 FERMT2 FKBP15 FKBP4 GGCT GLRX5 GLUL GMPPA GTF2B HSD17B10 HSPB8 ISOC1 KDM3B KIF1B MAP3K3
MAPK3 MOV10 MTCH2 NAGK NCOA6 NDUFAB1 NDUFB11 NHERF1 PAM16 PDCD4 PGLS PLD2 PLIN2 POLD1 POU6F2 PPDPF PPP1R3D PTP4A2 PUM3 RAB1B RAB6A RAPGEF2 RBM7 REEP6 RHOB
RNF181 RPAP1 RPUSD3 RWDD1 RXRB RYBP SHOC2 SHTN1 SOD1 SPEN SPTY2D1 SRC STAM STARD10 STUB1 TAF12 TAF5 TBC1D9B TBCE TOMM6 TSTD1 UBL3 WDR62 ZFAND1 ZNRF2

Lower abundance (99):
- UBLCP1 (ubiquitin like domain containing CTD phosphatase 1)
- MAD1L1 (mitotic arrest deficient 1 like 1)
- DACT3 (dishevelled binding antagonist of beta catenin 3)
- KRT2 (keratin 2)
- TRMT61B (tRNA methyltransferase 61B)
- ZDHHC13 (zDHHC palmitoyltransferase 13)
- MRPS31 (mitochondrial ribosomal protein S31)
- CCAR2 (cell cycle and apoptosis regulator 2)
- SPATA20 (spermatogenesis associated 20)
- PES1 (pescadillo ribosomal biogenesis factor 1)
- PAPSS2 (3'-phosphoadenosine 5'-phosphosulfate synthase 2)
- SMARCD1 (SWI/SNF related BAF chromatin remodeling complex subunit D1)
- ILF3 (interleukin enhancer binding factor 3)
- DNTTIP2 (deoxynucleotidyltransferase terminal interacting protein 2)
- PIGS (phosphatidylinositol glycan anchor biosynthesis class S)
- PET100 (PET100 cytochrome c oxidase chaperone)
- JCAD (junctional cadherin 5 associated)
- SLC4A7 (solute carrier family 4 member 7)
- GNAI2 (G protein subunit alpha i2)
- SNRNP27 (small nuclear ribonucleoprotein U4/U6.U5 subunit 27)
- GALNT3 (polypeptide N-acetylgalactosaminyltransferase 3)
- DMAP1 (DNA methyltransferase 1 associated protein 1)
- CPSF1 (cleavage and polyadenylation specific factor 1)
- CHD3 (chromodomain helicase DNA binding protein 3)
- SMIM8 (small integral membrane protein 8)
- RPS6KA3 (ribosomal protein S6 kinase A3)
- PROSER2 (proline and serine rich 2)
- PRMT2IP (PRMT2 interacting protein)
- IMP3 (IMP U3 small nucleolar ribonucleoprotein 3)
- PINX1 (PIN2 (TERF1) interacting telomerase inhibitor 1)
- SH2D3C (SH2 domain containing 3C)
- UQCC2 (ubiquinol-cytochrome c reductase complex assembly factor 2)
- ATP1B1 (ATPase Na+/K+ transporting subunit beta 1)
- CPSF2 (cleavage and polyadenylation specific factor 2)
- DHX38 (DEAH-box helicase 38)
- CACNA1B (calcium voltage-gated channel subunit alpha1 B)
- ME2 (malic enzyme 2)
- DFFA (DNA fragmentation factor subunit alpha)
- P3H1 (prolyl 3-hydroxylase 1)
- KHK (ketohexokinase)
- GCDH (glutaryl-CoA dehydrogenase)
- LMAN1 (lectin, mannose binding 1)
- FBLL1 (fibrillarin like rRNA 2'-O-methyltransferase 1)
- TTC19 (tetratricopeptide repeat domain 19)
- CXXC1 (CXXC finger protein 1)
- FXN (frataxin)
- MT-ATP6 (mitochondrially encoded ATP synthase 6)
- STX18 (syntaxin 18)
- TLN2 (talin 2)
- TPX2 (TPX2 microtubule nucleation factor)
- TPM4 (tropomyosin 4)
- FNDC3A (fibronectin type III domain containing 3A)
- GMEB1 (glucocorticoid modulatory element binding protein 1)
- NOP56 (NOP56 ribonucleoprotein)
- WARS2 (tryptophanyl tRNA synthetase 2, mitochondrial)
- ILF2 (interleukin enhancer binding factor 2)
- LIMD1 (LIM domain containing 1)
- CHMP7 (charged multivesicular body protein 7)
- HLA-F (major histocompatibility complex, class I, F)
- KLC3 (kinesin light chain 3)
- VAMP3 (vesicle associated membrane protein 3)
- LONRF2 (LON peptidase N-terminal domain and ring finger 2)
- EIF2AK3 (eukaryotic translation initiation factor 2 alpha kinase 3)
- CLP1 (cleavage factor polyribonucleotide kinase subunit 1)
- ARSA (arylsulfatase A)
- PARG (poly(ADP-ribose) glycohydrolase)
- ZNRF1 (zinc and ring finger 1)
- RRN3 (RNA polymerase I transcription factor RRN3)
- CHAF1A (chromatin assembly factor 1 subunit A)
- FIP1L1 (factor interacting with PAPOLA and CPSF1)
- WAPL (WAPL cohesin release factor)
- MVP (major vault protein)
- GOLGA1 (golgin A1)
- CYP2S1 (cytochrome P450 family 2 subfamily S member 1)
- QKI (QKI, KH domain containing RNA binding)
- METTL16 (methyltransferase 16, RNA N6-adenosine)
- SLC25A4 (solute carrier family 25 member 4)
- SLC25A11 (solute carrier family 25 member 11)
- DHX15 (DEAH-box helicase 15)
- CPSF4 (cleavage and polyadenylation specific factor 4)
- SNAP23 (synaptosome associated protein 23)
- YES1 (YES proto-oncogene 1, Src family tyrosine kinase)
- PTER (phosphotriesterase related)
- CDKL5 (cyclin dependent kinase like 5)
- BSG (basigin (Ok blood group))
- EFR3A (EFR3 homolog A)
- SNRPD1 (small nuclear ribonucleoprotein D1 polypeptide)
- OXSM (3-oxoacyl-ACP synthase, mitochondrial)
- CPSF3 (cleavage and polyadenylation specific factor 3)
- PSIP1 (PC4 and SRSF1 interacting protein 1)
- CCSER1 (coiled-coil serine rich protein 1)
- TEX2 (testis expressed 2)
- NCAPG2 (non-SMC condensin II complex subunit G2)
- CCNK (cyclin K)
- RCL1 (RNA terminal phosphate cyclase like 1)
- DHX8 (DEAH-box helicase 8)
- RFC1 (replication factor C subunit 1)
- EXOSC4 (exosome component 4)
- DNAJB6 (DnaJ heat shock protein family (Hsp40) member B6)

Link: https://cellmodelpassports.sanger.ac.uk/passports/SIDM00881
